Organism: Homo sapiens
Source: ChEA3 tissue library, brain
Content: genes co-expressed with the factor in samples of this tissue

Co-expressed genes (300):
FRK, FAM241A, MIPOL1, BLOC1S6, NEDD4, SULT1B1, TMEM45A, KIAA1328, CCDC144A, ADAM32, RPAP2, TMEM212, TBC1D8B, ADAMTSL3, ATP9B, AP000769.1, KPNA5, NOPCHAP1, UNC80, TTN, XAF1, INTU, KYNU, DMD, CCDC144BP,
ANKRD36, FAM228B, PCLO, WDPCP, FSIP2, ANKRD36BP2, SZT2, FMN1, DNAJC10, ODF2L, CSMD1, BDP1, ANKRD36C, SHPRH, LRRC7, GRIA2, ASTN2, GXYLT1P3, VPS13C, SYNE1, VPS13A, ERC2, SOD2, REL, SHISA9,
SFT2D2, MAGI2, DPY19L2P1, PLCB1, ADGRB3, ACOT11, FBXO15, LRP1B, RP11-556G22.1, PPFIA2, OTOGL, CFLAR, KALRN, MORC4, CFAP54, RP11-536C10.3, UBE3A, UGGT2, SMG1, ZNF638, RYR2, HERC1, SMG1P1, NFAT5, ATXN3,
KCNV1, SLC4A10, CYSLTR1, NBEA, ZNF483, MYCBP2, B4GALNT2, DST, C4orf50, GOLGB1, R3HDM1, ZNF471, KCNE4, FLRT2, RGPD6, TIGD1, DLGAP2, ANKRD36B, MYLK3, ZSCAN30, SLC22A24, STXBP5L, SMG1P3, ASB3, HLA-DQA1,
HYDIN2, ABCA6, CSMD3, PNISR, CLN5, GCC2, MCF2L2, AHI1, FAM153B, CCDC88A, CPLANE1, MRTFB, KCNB1, CDKL5, UBR3, SCN1A, SPTLC3, RP5-926E3.1, CFAP69, GRIK2, RP11-10G15.4, TRAPPC3L, KCNMA1, PUS7L, RP11-47I22.4,
PCM1, FAM153A, ERVW-1, PCDH9, MDN1, MACF1, NTRK3, PLEKHA5, TMEM182, N4BP2L2, CCDC125, CDH9, RAPGEF2, NAV3, RP6-60B16.1, SCAI, DLG2, HTN1, NRXN1, GRIN2B, AL596220.1, PEAK1, ARHGAP21, ABCA5, PCNT,
HACE1, AL023806.1, RGPD8, ANKRD20A1, PTPN4, CCPG1, EPB41L2, CEP290, MAB21L3, ZNF37A, CYP3A5, ERICH3, DMAC1P1, USP17L11, GOLGA8B, VPS13B, BTBD8, ROCK2, SAMD12, SCN8A, RASEF, SYCP2, ZBBX, RP11-749H20.3, CH17-472G23.4,
FCRL5, CTB-127M13.1, DZIP3, CCDC144CP, ZNF37BP, ABCA9, FUT9, SLC38A6, PDE4DIP, RASAL2, FTO, GRIA3, NEGR1, CCSER1, IQCJ, EPHA6, GRM7, DMXL2, ZC3H11D, AC098826.5, FBXW7, ATP10B, MPV17L, GOLGA8A, BLTP1,
KLRD1, ZNF519, COL24A1, CACNB4, HOMER1, MAP2, SMARCA2, TBC1D8, ARHGEF12, CTD-2146O16.1, RYR3, USP17L24, USP17L25, USP17L26, GRM5, TMEM132B, STXBP5, LRFN5, ANK2, RABGAP1L, TNIK, MDGA2, LYST, CACNA1C, SLC16A7,
DNAH6, MBD5, BMS1P1, NPIPB5, ORC4, RAD50, KCTD16, KCNH5, KCNS2, IMPDH1P11, SCN2A, RP11-118G23.4, CLIP1, MTUS2, AKT3, TRANK1, CNTNAP3B, ANKRD26, RASGRF2, HECW2, CSPG4P12, WDR17, CMYA5, ABCC9, CIT,
BRAF, RSRP1, ANKRD20A5P, ANKRD20A3P, TRPM7, MLIP, NRG3, CCDC169, LMO7, USP17L2, DGKI, ATP2B1, DOP1A, KCNH1, TCAF2, USP33, CCDC30, CACNA1E, DNAH7, RALGAPA1, NF1, WDFY3, MYO5A, SNX18P3, GABRA4,
CCDC122, CYB5R4, CSRNP3, NETO1, VPS13D, APC, PAK3, CHD6, ARHGAP15, ABO, DNAJB14, AKAP11, PPFIBP1, TAOK1, NEK10, FAM135B, PHC3, ATRNL1, RIMS2, CHD9, JMJD1C, PPP1R9A, RNPC3, LRRK2, NXNL2

Transcription factor: MYSM1 (Myb like, SWIRM and MPN domains 1)
